# embryonic skeletal limb joint morphogenesis

Organism: Sus scrofa
Source: Gene Ontology annotations
Aspect: biological process
Evidence codes: IEA electronic annotation

The process, occurring in the embryo, in which the anatomical structures of a skeletal limb joint are generated and organized. A skeletal limb joint is the connecting structure between the bones of a limb.

Genes annotated directly (2):
- CTNNB1 (catenin beta 1): involved in, IEA
- OSR1 (odd-skipped related transcription factor 1): involved in, IEA

Identifier: GO:0036023
Parent terms: is a limb joint morphogenesis; is a embryonic skeletal joint morphogenesis; part of embryonic limb morphogenesis
